Organism: Homo sapiens
Source: CellMarker 2.0
Tissue: Brain
Condition: normal

Marker genes (3):
- C3 (complement C3): review (PMID 31288837)
- CFB (complement factor B): review (PMID 31288837)
- MX1S: review (PMID 31288837)

Cell type: A1 astrocyte, Brain
Papers: An update on reactive astrocytes in chronic pain. Journal of neuroinflammation 2019 (PMID 31288837)
